Organism: Sus scrofa
Source: Gene Ontology annotations
Aspect: molecular function
Evidence codes: IEA electronic annotation

Genes annotated directly (1):
- SLC29A2 (solute carrier family 29 member 2): enables, IEA

GO term: cytidine transmembrane transporter activity
Enables the transfer of cytidine, cytosine riboside, from one side of a membrane to the other.
Identifier: GO:0015212
Parent terms: is a pyrimidine nucleoside transmembrane transporter activity
